Kinase: PDGFRA (platelet derived growth factor receptor alpha)
Organism: Homo sapiens
Source: KEA3, PhosD.All library
Content: substrates predicted by PhosD

Predicted substrates (132):
MAP4K1, ARHGAP32, KDR, DDR2, RET, PDPK1, EPOR, PRKD1, ABI1, DOCK1, MAPK15, SH3BP2, SRPK1, IGF1R, STAP2, PRKCH, IL6R, NPHS1, CSF1R, CRKL, ABL2, EGFR, PTK2B, BCAR1, SHANK3,
MYLK, GRK2, PALLD, ABL1, ERBB2, MET, SHB, PDGFRB, PRKCE, TNS3, MST1R, MATK, OSTF1, TNK2, RIN3, TBK1, FGFR1, CEACAM3, DAG1, CTTN, EPHA4, TYRO3, SKAP2, CSK, AXL,
EPHA3, AKT1, DOCK3, PIK3R1, FCGR2C, RPS6KB1, JAK1, SORBS1, SPTAN1, CD33, PRKCA, FCGR2B, FYN, PECAM1, PAK2, CBLB, FLNA, CDK5, RASA1, JAK2, RPS6KB2, GRB10, CHUK, SRC, SKAP1,
PRKCZ, GRB2, PRKACA, CD2AP, TXK, STAT1, RAF1, DLG4, CBL, HCK, SH3PXD2A, ASAP2, ITK, TGM2, CRK, PRKCI, TRIP10, PTPN11, CBLC, PTK2, CEACAM1, SH2D3C, CSNK2A1, KIT, SHANK2,
ASAP1, SHC1, FGR, BMX, SYK, STAT3, TGFBR2, EPS8, INSR, HLA-B, GUCY2C, STAT5A, EFS, MPZL1, DAPP1, PLCG1, PDGFRA, STAT6, PRKCD, EPHB2, PTPN6, ERBB3, IKBKB, SH3KBP1, LYN,
LCP2, INPPL1, GRB14, ROR1, HLA-A, STAT5B, FYB1
